Set: TG(16:1(9Z)/18:3(9Z,12Z,15Z)/20:5(5Z,8Z,11Z,14Z,17Z))
Species: Homo sapiens
Database: Harmonizome dataset HMDB Metabolites of Enzymes
Link: http://www.hmdb.ca/metabolites/HMDB48937
Set type: metabolite
Association: protein-metabolite associations by manual literature curation
Measurement: association by literature curation

Genes (34):
MOGAT2, CPT2, APOA4, PLB1, LIPC, P4HB, APOA5, MGLL, LPL, APOE, APOC3, PNPLA3, CEL, MOGAT1, CPT1B, CPT1A, PNPLA4, APOB, PNLIP, CES1, DGAT1, LIPA, LIPG, CD36, MOGAT3,
PNLIPRP2, LIPF, SLC27A1, DGAT2, MTTP, APOA1, PNLIPRP1, CETP, LIPE
